Organism: Homo sapiens
Source: Comparative Toxicogenomics Database

Marker or mechanism genes (4):
- MDM2 (MDM2 proto-oncogene): PMID 19779722
- CDKAL1 (CDKAL1 threonylcarbamoyladenosine tRNA methylthiotransferase): PMID 27936930
- TP53 (tumor protein p53): PMID 19779722
- PSTPIP2 (proline-serine-threonine phosphatase interacting protein 2): PMID 27106250

Therapeutic target genes (1):
- TNF (tumor necrosis factor): PMID 27108452

Disease: Acquired Hyperostosis Syndrome
Identifier: MESH:D020083
